Vascular Inflammation
Homo sapiens, miEAA, TAM Function precursor

microRNAs (15):
- hsa-mir-103b-2
- hsa-mir-103b-1
- hsa-mir-181b-1
- hsa-mir-24-2
- hsa-mir-181a-1
- hsa-mir-181d
- hsa-mir-181b-2
- hsa-mir-103a-2
- hsa-mir-17
- hsa-mir-20a
- hsa-mir-126
- hsa-mir-24-1
- hsa-mir-181a-2
- hsa-mir-181c
- hsa-mir-103a-1
